# embryonic skeletal limb joint morphogenesis

Organism: Mus musculus
Source: Gene Ontology annotations
Aspect: biological process
Evidence codes: IEA electronic annotation; IGI genetic interaction

The process, occurring in the embryo, in which the anatomical structures of a skeletal limb joint are generated and organized. A skeletal limb joint is the connecting structure between the bones of a limb.

Genes annotated directly (3):
- Osr2 (odd-skipped related 2): involved in, IGI with Osr1 PMID:21262216; IEA
- Ctnnb1 (catenin beta 1): involved in, IGI with Osr2 PMID:21262216
- Osr1 (odd-skipped related transcription factor 1): involved in, IGI with Osr2 PMID:21262216; IEA

Identifier: GO:0036023
Parent terms: is a limb joint morphogenesis; is a embryonic skeletal joint morphogenesis; part of embryonic limb morphogenesis
